CGRP receptor complex
Bos taurus, Gene Ontology annotations

A transmembrane, G protein-coupled signaling receptor complex recognized by calcitonin gene-related peptides (CGRP).

Identifier: GO:1990406
Synonyms: calcitonin gene-related polypeptide receptor complex; Calcitonin-gene-related peptide receptor complex; CGRP-R complex
Parent terms: is a calcitonin family receptor complex
Aspect: cellular component
Evidence codes: IEA electronic annotation

Genes annotated directly (1):
- CALCRL (calcitonin receptor like receptor): part of, IEA
